WAY-326813
Homo sapiens, Probes & Drugs

Targets (5):
- MAPT (microtubule associated protein tau): biochemical pActivity 4.88
- HPGD (15-hydroxyprostaglandin dehydrogenase): biochemical pActivity 4.45
- ALDH1A1 (aldehyde dehydrogenase 1 family member A1): biochemical pActivity 4.65
- AMPC: biochemical pActivity 6.2
- KDM4E (lysine demethylase 4E): biochemical pActivity 4.5
